GO term: contractile muscle fiber
Species: Xenopus tropicalis
Database: Gene Ontology annotations
Description: Fibers, composed of actin, myosin, and associated proteins, found in cells of smooth or striated muscle.
Identifier: GO:0043292
Synonyms: contractile fibre
Parent terms: is a intracellular membraneless organelle; is a supramolecular fiber; part of cytoplasm
Child terms with annotated genes: myofibril (122); smooth muscle contractile fiber (1); striated muscle dense body (1)
Aspect: cellular component
Evidence codes: IBA biological aspect of ancestor

Genes annotated directly (1):
- myl1 (myosin light chain 1): is active in, IBA

Further genes annotated to more specific terms (122):
- abra (actin binding Rho activating protein)
- acta1 (actin, alpha 1, skeletal muscle)
- actc1 (actin, alpha, cardiac muscle 1)
- actn1 (actinin alpha 1)
- actn2 (actinin alpha 2)
- actn3 (actinin alpha 3)
- actn4 (actinin alpha 4)
- ankrd2 (ankyrin repeat domain 2 (stretch responsive muscle))
- arhgef25 (Rho guanine nucleotide exchange factor 25)
- c7h10orf71 (chromosome 7 C10orf71 homolog)
- casq1 (calsequestrin 1)
- casq2 (calsequestrin 2)
- cavin4 (caveolae associated protein 4)
- csrp1 (cysteine and glycine rich protein 1)
- csrp2 (cysteine and glycine rich protein 2)
- csrp3 (cysteine and glycine rich protein 3)
- dctn4 (dynactin subunit 4)
- des (desmin, gene 1)
- dst (dystonin)
- fbp2 (fructose-bisphosphatase 2)
- fhl2 (four and a half LIM domains 2)
- fhl3 (four and a half LIM domains 3)
- fhl5 (four and a half LIM domains 5)
- frg1 (FSHD region gene 1)
- ilk (integrin linked kinase)
- itgb1 (integrin subunit beta 1)
- kcnn1 (potassium channel, calcium activated intermediate/small conductance subfamily N alpha, member 1)
- kcnn2 (potassium channel, calcium activated intermediate/small conductance subfamily N alpha, member 2)
- kcnn3 (potassium calcium-activated channel subfamily N member 3)
- klhl40 (kelch like family member 40)
- klhl41 (kelch like family member 41)
- ldb3 (LIM domain binding 3)
- lmod1 (leiomodin 1)
- lmod2 (leiomodin 2)
- lmod3 (leiomodin 3)
- LOC100144954 (uncharacterized LOC100144954)
- LOC100485637 (myosin-7)
- LOC100493121 (myosin-4)
- LOC100495065 (myosin-3)
- LOC100495212 (myosin-4-like)
- LOC100495802 (myosin-4-like)
- LOC100495968 (myosin-4)
- LOC101730386 (myosin-4-like)
- LOC116407984 (actin-binding Rho-activating protein-like)
- lrrc39 (leucine rich repeat containing 39)
- mtm1 (myotubularin 1)
- mtmr1 (myotubularin related protein 1)
- mtmr12 (myotubularin related protein 12)
- mtmr2 (myotubularin related protein 2)
- mybpc1 (myosin binding protein C1)
- mybpc2 (myosin binding protein C2)
- mybpc3 (myosin binding protein C3)
- mybph (myosin binding protein H)
- myh13 (myosin, heavy chain 13, skeletal muscle)
- myh15 (myosin heavy chain 15)
- myh2 (myosin, heavy chain 2, skeletal muscle, adult)
- myh3 (myosin, heavy chain 3, skeletal muscle, embryonic)
- myh4 (myosin, heavy chain 4, skeletal muscle)
- myh4l (myosin heavy chain 4 like)
- myh6 (myosin, heavy chain 6, cardiac muscle, alpha)
- myh7b (myosin, heavy chain 7B, cardiac muscle, beta)
- myh7l (myosin, heavy chain 7, cardiac muscle, beta)
- myh8 (myosin, heavy chain 8, skeletal muscle, perinatal)
- myl2 (myosin light chain 2)
- myl3 (myosin light chain 3)
- myl4 (myosin light chain 4)
- myl7 (myosin light chain 7)
- myl9 (myosin light chain 9)
- myom1 (myomesin 1)
- myom2 (myomesin 2)
- myom3 (myomesin 3)
- myoz1 (myozenin 1)
- myoz2 (myozenin 2)
- myoz3 (myozenin 3)
- mypn (myopalladin)
- nbr1 (neighbor of BRCA1 gene 1)
- neb (nebulin)
- nebl (nebulette)
- nexn (nexilin F-actin binding protein)
- nrap (nebulin related anchoring protein)
- obscn (obscurin, cytoskeletal calmodulin and titin-interacting RhoGEF)
- palld (palladin, cytoskeletal associated protein)
- parva (parvin alpha)
- parvb (parvin beta)
- pdlim1 (PDZ and LIM domain 1)
- pdlim3 (PDZ and LIM domain 3)
- pdlim4 (PDZ and LIM domain 4)
- pdlim5 (PDZ and LIM domain 5)
- plec (plectin)
- polr2m (RNA polymerase II subunit M)
- ppp1r12a (protein phosphatase 1 regulatory subunit 12A)
- rtn2 (reticulon 2)
- smn1 (survival of motor neuron 1)
- smpx (small muscle protein X-linked)
- snx25 (sorting nexin 25)
- speg (striated muscle enriched protein kinase)
- sptbn1 (spectrin, beta, non-erythrocytic 1)
- sqstm1 (sequestosome 1)
- stub1 (STIP1 homology and U-box containing protein 1, E3 ubiquitin protein ligase)
- syne1 (spectrin repeat containing, nuclear envelope 1)
- synm (synemin)
- synpo (synaptopodin)
- synpo2 (synaptopodin 2)
- synpo2l (synaptopodin 2-like)
- tcap (titin-cap)
- tmod2 (tropomodulin 2)
- tmod3 (tropomodulin 3)
- tnnc1 (troponin C1, slow skeletal and cardiac type)
- tnni1 (troponin I1, slow skeletal type)
- tnni1.2 (troponin I type 1 (skeletal, slow), gene 2)
- tnni2 (troponin I2, fast skeletal type)
- tnni3 (troponin I3, cardiac type)
- tnnt1 (troponin T1, slow skeletal type)
- tnnt2 (troponin T2, cardiac type)
- tnnt3 (troponin T3, fast skeletal type)
- trim63 (tripartite motif containing 63)
- ttn (titin)
- twf1 (twinfilin actin binding protein 1)
- twf2 (twinfilin actin binding protein 2)
- unc45b (unc-45 myosin chaperone B)
- vcl (vinculin)
- XB5889096 (myosin-binding protein C, fast-type-like)
